# nuclear body organization

Organism: Mus musculus
Source: Gene Ontology annotations
Aspect: biological process
Evidence codes: IMP mutant phenotype; ISO sequence orthology

A process that is carried out at the cellular level which results in the assembly, arrangement of constituent parts, or disassembly of any of the extra-nucleolar nuclear domains usually visualized by confocal microscopy and fluorescent antibodies to specific proteins.

Genes annotated directly (3):
- Sf1 (splicing factor 1): acts upstream of or within, IMP PMID:25145264
- Celf3 (CUGBP, Elav-like family member 3): acts upstream of or within, IMP PMID:25145264
- Cdkn2a (cyclin dependent kinase inhibitor 2A): involved in, ISO

Further genes annotated to more specific terms (14):
- Ets1 (Ets proto-oncogene 1, transcription factor)
- Habp4 (hyaluronic acid binding protein 4)
- Sumo1 (small ubiquitin-like modifier 1)
- Uspl1 (ubiquitin specific peptidase like 1)
- Wrap53 (WD repeat containing, antisense to Trp53)
- Dyrk3 (dual-specificity tyrosine phosphorylation regulated kinase 3)
- Pml (promyelocytic leukemia)
- Srpk2 (serine/arginine-rich protein specific kinase 2)
- Daxx (Fas death domain-associated protein)
- Zpr1 (ZPR1 zinc finger)
- Usp50 (ubiquitin specific peptidase 50)
- Serbp1 (serpine1 mRNA binding protein 1)
- Aff2 (AF4/FMR2 family, member 2)
- Vrk1 (vaccinia related kinase 1)

Identifier: GO:0030575
Synonyms: nuclear body organisation
Parent terms: is a nucleus organization
Child terms with annotated genes: Cajal body organization (4); PML body organization (6); nuclear speck organization (4)
